Nystagmus, Pathologic
Homo sapiens, Harmonizome dataset CTD Gene-Disease Associations

Link: http://ctdbase.org/detail.go?type=disease&acc=MESH:D009759
Set type: disease
Association: gene-disease associations by manual literature curation
Measurement: association by literature curation

Genes (103):
- RPGRIP1 (RPGR interacting protein 1)
- IL6 (interleukin 6)
- BCL2 (BCL2 apoptosis regulator)
- FOS (Fos proto-oncogene, AP-1 transcription factor subunit)
- GSK3B (glycogen synthase kinase 3 beta)
- CYP3A4 (cytochrome P450 family 3 subfamily A member 4)
- JUN (Jun proto-oncogene, AP-1 transcription factor subunit)
- CASP3 (caspase 3)
- TP53 (tumor protein p53)
- TNF (tumor necrosis factor)
- PRL (prolactin)
- CCL5 (C-C motif chemokine ligand 5)
- CAT (catalase)
- NR3C1 (nuclear receptor subfamily 3 group C member 1)
- NOS2 (nitric oxide synthase 2)
- BAX (BCL2 associated X, apoptosis regulator)
- MAPK3 (mitogen-activated protein kinase 3)
- APP (amyloid beta precursor protein)
- MAPK1 (mitogen-activated protein kinase 1)
- FAS (Fas cell surface death receptor)
- ABCB1 (ATP binding cassette subfamily B member 1)
- HMOX1 (heme oxygenase 1)
- CRH (corticotropin releasing hormone)
- KCNH2 (potassium voltage-gated channel subfamily H member 2)
- CCL2 (C-C motif chemokine ligand 2)
- RELA (RELA proto-oncogene, NF-kB subunit)
- DRD2 (dopamine receptor D2)
- ICAM1 (intercellular adhesion molecule 1)
- GRIN2A (glutamate ionotropic receptor NMDA type subunit 2A)
- BDNF (brain derived neurotrophic factor)
- IL1B (interleukin 1 beta)
- POMC (proopiomelanocortin)
- CASP8 (caspase 8)
- CDKN1A (cyclin dependent kinase inhibitor 1A)
- SULT1A1 (sulfotransferase family 1A member 1)
- PER1 (period circadian regulator 1)
- CXCL8 (C-X-C motif chemokine ligand 8)
- MCL1 (MCL1 apoptosis regulator, BCL2 family member)
- VEGFA (vascular endothelial growth factor A)
- CCND1 (cyclin D1)
- MYC (MYC proto-oncogene, bHLH transcription factor)
- BCL2L1 (BCL2 like 1)
- LHB (luteinizing hormone subunit beta)
- IL2 (interleukin 2)
- IFNG (interferon gamma)
- IGF1 (insulin like growth factor 1)
- DDIT3 (DNA damage inducible transcript 3)
- SLC22A2 (solute carrier family 22 member 2)
- GRIA2 (glutamate ionotropic receptor AMPA type subunit 2)
- CTSL (cathepsin L)
- FSHB (follicle stimulating hormone subunit beta)
- MAPK8 (mitogen-activated protein kinase 8)
- RELN (reelin)
- PLAT (plasminogen activator, tissue type)
- CDKN1B (cyclin dependent kinase inhibitor 1B)
- PENK (proenkephalin)
- HSPA5 (heat shock protein family A (Hsp70) member 5)
- SOD2 (superoxide dismutase 2)
- GRIK2 (glutamate ionotropic receptor kainate type subunit 2)
- SLC17A6 (solute carrier family 17 member 6)
- TH (tyrosine hydroxylase)
- NR1I2 (nuclear receptor subfamily 1 group I member 2)
- TKT (transketolase)
- NPY (neuropeptide Y)
- OPRM1 (opioid receptor mu 1)
- EGR1 (early growth response 1)
- CYP2E1 (cytochrome P450 family 2 subfamily E member 1)
- CNR1 (cannabinoid receptor 1)
- GABRD (gamma-aminobutyric acid type A receptor subunit delta)
- SLC22A7 (solute carrier family 22 member 7)
- CYP1A2 (cytochrome P450 family 1 subfamily A member 2)
- CASP9 (caspase 9)
- FN1 (fibronectin 1)
- S100B (S100 calcium binding protein B)
- GAP43 (growth associated protein 43)
- NFKBIA (NFKB inhibitor alpha)
- DHCR24 (24-dehydrocholesterol reductase)
- GFAP (glial fibrillary acidic protein)
- PRKCG (protein kinase C gamma)
- ACHE (acetylcholinesterase (Yt blood group))
- EFNA2 (ephrin A2)
- CASP7 (caspase 7)
- INSR (insulin receptor)
- NFKB1 (nuclear factor kappa B subunit 1)
- HMGCS2 (3-hydroxy-3-methylglutaryl-CoA synthase 2)
- AVP (arginine vasopressin)
- BAD (BCL2 associated agonist of cell death)
- CYP2C19 (cytochrome P450 family 2 subfamily C member 19)
- TLR4 (toll like receptor 4)
- REM2 (RRAD and GEM like GTPase 2)
- IL10 (interleukin 10)
- GNAI2 (G protein subunit alpha i2)
- XIAP (X-linked inhibitor of apoptosis)
- GRIN2C (glutamate ionotropic receptor NMDA type subunit 2C)
- GSTM1 (glutathione S-transferase mu 1)
- S100A8 (S100 calcium binding protein A8)
- TNFRSF11B (TNF receptor superfamily member 11b)
- AKT1 (AKT serine/threonine kinase 1)
- BBC3 (BCL2 binding component 3)
- ADCY8 (adenylate cyclase 8)
- GPD2 (glycerol-3-phosphate dehydrogenase 2)
- CYP3A5 (cytochrome P450 family 3 subfamily A member 5)
- CCNE1 (cyclin E1)
